microRNA set: collagen catabolic process
Species: Homo sapiens
Database: miEAA, miRPathDB GO Biological process mature

microRNAs (7):
- hsa-miR-133b
- hsa-miR-143-3p
- hsa-miR-145-5p
- hsa-miR-203a-5p
- hsa-miR-29b-3p
- hsa-miR-29c-3p
- hsa-miR-451a
